D-serine catabolic process (GO:0036088)
Homo sapiens, miEAA, GO Annotations indirect mature

microRNAs (21):
hsa-miR-4645-5p, hsa-miR-1587, hsa-miR-6829-5p, hsa-miR-4492, hsa-miR-5088-3p, hsa-miR-3620-5p, hsa-miR-4741, hsa-miR-6715b-5p, hsa-miR-766-3p, hsa-miR-515-5p, hsa-miR-4498, hsa-miR-4269, hsa-miR-4675, hsa-miR-4673, hsa-miR-519e-5p, hsa-miR-762, hsa-miR-4674, hsa-miR-3925-3p, hsa-miR-3147, hsa-miR-4656, hsa-miR-5001-5p
